Organism: Homo sapiens
Source: miEAA, miRWalk GO mature

microRNAs (22):
hsa-miR-130a-3p hsa-miR-98-5p hsa-miR-23a-3p hsa-miR-138-5p hsa-let-7b-5p hsa-miR-335-5p hsa-miR-519d-3p hsa-miR-21-5p hsa-miR-421 hsa-miR-378a-5p hsa-miR-10b-5p hsa-miR-215-5p hsa-miR-1-3p hsa-miR-192-5p hsa-miR-124-3p hsa-miR-22-3p hsa-miR-141-3p hsa-miR-130b-3p hsa-miR-20b-5p hsa-miR-193b-3p hsa-miR-425-3p hsa-miR-27b-3p

microRNA set: GO0046321 positive regulation of fatty acid oxidation
